Organism: Homo sapiens
Source: Harmonizome dataset GO Molecular Function Annotations 2025
Set type: molecular function
Association: gene-molecular function associations from curated gene annotations
Measurement: association by literature curation

Genes (7):
C20orf173, ST3GAL1, ST3GAL2, ST3GAL3, ST3GAL4, ST3GAL5, ST3GAL6

Set: beta-galactoside (CMP) alpha-2,3-sialyltransferase activity
Catalysis of the reaction: CMP-N-acetylneuraminate + beta-D-galactosyl-(1->3)-N-acetyl-alpha-D-galactosaminyl-R = CMP + alpha-N-acetylneuraminyl-(2->3)-beta-D-galactosyl-(1->3)-N-acetyl-alpha-D-galactosaminyl-R. (Gene Ontology, GO_0003836)
Link: http://amigo.geneontology.org/amigo/term/GO:0003836
